Organism: Homo sapiens
Source: ChEA3 tissue library, retina
Content: genes co-expressed with the factor in samples of this tissue

Co-expressed genes (300):
RP13-379L11.3, POLR2KP2, TMEM238L, RP11-212D3.2, VSX1, TIMM9P3, CT45A9, VN1R6P, PRDM8, IGLVIV-59, TRAV24, IFNA6, RP11-507J18.1, CT45A8, AC135999.2, OR10Q1, MED14P1, RP11-463C14.1, GRXCR1, RPS24P1, PNCK, CRHR1, RPL35AP15, ADORA2A, AC092570.1,
LTK, RP3-384D21.2, FOXH1, SPINK6, ZFHX3, SERTM1, TFR2, KRTAP22-2, CA10, TMPRSS3, LAS1L, STUM, SYCE1, PDHA1, ABCC8, OSBPL5, LGALS9B, MCRIP2P1, USF1, SLC7A5P2, RPL21P108, PAGE1, SMOC1, DUSP9, MAGEB2,
HOXA11, CTC-295J13.3, ALPG, C11orf86, CT83, RPS24P17, RP11-599B13.9, ALPI, HOXC11, HOXA13, MAGEA3, ALPP, S100P, AKAP8P1, RP11-471M2.4, FOXN1, SLC12A3, OXCT1, PRSS21, PSCA, HOXA10-HOXA9, RP11-470B22.1, CPS1, RP11-513O17.1, MISP,
MAGEA9, PNKDP1, MRPS35P3, RP11-33I11.3, RP3-406C18.1, MAGEA6, POU2AF2, RAP2CP1, RP11-762N20.1, CTD-2139B15.1, TLX3, HOXA10, MAGEB6, ART1, KCNK15, TPT1P12, HOXC13, PPP1R2P4, CD24P2, PCSK9, RRM1, MYPN, RP11-810P12.1, BST2, EIF1P4,
AC006130.4, SLC26A10P, ABCC2, GLP2R, RP11-748H22.1, HOXC10, RP11-736N17.9, PDE1A, BLCAP, IGHV1OR15-4, RP11-361C13.1, NPY4R2, GDA, AC016577.1, DDX23, GRM6, SLC25A24P1, PKP3, MIR9-1HG, CCN5, RPL3, RP1-142F18.2, NKX2-3, NNAT, DNMT3L,
CFL1P8, MSLNL, TNFSF9, RP11-666O2.4, PRAC2, AC087762.1, RNF182, LY6K, FAM156B, RP11-313M3.1, H2AC19, CBX3P6, ZACN, SSU72P6, CH17-38B12.4, RPL18P13, FNDC9, PRR15, ASS1P1, NDRG1, MTND3P1, RP11-460N20.3, EVPLL, PRR23A, PZP,
PTMS, TEKTIP1, PTMAP4, AC006466.5, MSLN, RPL5P2, RP1-169K13.3, HMGN1P16, RP11-775A1.2, ENPP7, OR51R1P, ZBED1, MYZAP, SLC43A3, PTGES, CACNG7, EPPK1, NPY4R, TTC9B, MFSD12, TIMM8AP1, CLDN7, RP11-144G6.13, RNY4P13, TRAV19,
ULK3, ECEL1P1, MTUS2, H2BC21, H3C15, H3C14, GPR153, GPATCH4, OR10G4, NXPE2, NKX2-8, KLHDC8A, KCNIP2, FN3KRP, EPGN, FZD10, RP1-85D24.1, HNRNPA1P33, SSU72L4, BRINP3, CD70, SLC6A7, RP11-573D15.1, DDX56, KCNK4,
CABP2, SFXN3, KLF2P3, RPS2P25, MAGEB17, PRTN3, S100A4, NDUFA5P1, HOXA6, CFAP119, CDK3, SOX17, TESC, H3C13, AP000347.4, HS3ST4, FEN1, MRPS26, RP11-448K10.1, SAPCD2P3, SSTR1, TMEM106C, BEX3, CHN2, H4C9,
IL1RAPL2, PDCD6, RAP1GAP2, NDUFC2, PGP, IGFL1P1, AF228730.8, PASD1, CFD, AC104650.1, CTB-159G17.4, GTPBP3, RP11-589M2.1, QTRT1, SPINK13, C19orf33, TMEM238, FOXL2, SNRPCP5, HOXC5, RHOV, AVPR2, TINCR, ASIC4, RP11-864G5.8,
PPP1R2P5, AVPI1, CACNG3, CDYL2, PRDM15, ATP5MC1P6, GGTLC3, ZBTB45P2, FTLP18, VSX2, PRKRIP1, HRCT1, CTD-2278B20.1, NUP93, AC007881.4, RHOG, GNB3, RP1-4G17.5, AGAP2, BAG1, AC009133.22, MRPS34, DPEP1, FGL1, IDH3B,
AL022578.1, SNAPIN, WRNIP1, PPP1R1A, RASA4, RIMS4, MCAT, PITX1, SNX18P2, RP11-718M20.5, EBP, FAM131C, MRM3, RP11-65J3.6, POLR3E, CFAP298, AC079741.2, AGFG2, SLC8A2, OAS1, SACK1A, CHAF1A, CALHM3, RP11-354B3.1, MRPS17P9

Transcription factor: SKOR2 (SKI family transcriptional corepressor 2)
